VMCUB1
Homo sapiens, Harmonizome dataset DepMap CRISPR Gene Dependency

Bladder Urothelial Carcinoma cell line (Cancer Dependency Map)

Link: https://depmap.org/portal/cell_line/ACH-000545
Set type: cell line
Association: gene-cell line associations by sensitivity of cell line to gene knockdown
Measurement: relative cell proliferation

Genes (254):
PPP1R16B, CALHM1, DSC3, CYP26C1, PODNL1, CDKL1, PLXNC1, TEC, ANKRA2, ACOT12, MVP, CYP2F1, TTC39C, MTHFSD, KRT7, CERKL, APIP, DHX32, ZFP1, WHAMM, DUOX1, HDGFL3, CNTROB, GNRH2, SLC22A11,
GNMT, SP5, B3GALT1, APOOL, CIMIP6, PREX2, DRAM2, MYO6, CCDC142, MRGPRD, MSN, PPP1R35, SUN5, ARHGEF28, EDF1, FGD2, OR52N2, COQ8B, CEP152, UNC13D, SEMA6C, P2RY6, GAS1, C11orf86, LIX1,
CIMIP1, MFSD1, PFN2, IL37, FGF19, PDE7A, TCN1, CAPRIN1, ALG6, TMED5, TRIM49B, PRKCB, SYT10, SLC22A9, MSH4, PLAAT4, SIPA1, MGA, YLPM1, KANK3, EMX1, MTRF1, CHST14, SCN2A, ABCA3,
SERPIND1, B3GNT2, FGF11, CHST3, CPLX2, AQP2, ATP6V0E1, BRD1, TAF11, DMRTC2, ARL13B, ZBTB49, CEP97, MACF1, DDX43, SECISBP2L, OR52A1, QSOX2, ODF1, EVX1, PCDHA1, H3-5, MUC16, PCDH18, FRAT1,
XCL2, HAAO, BRINP2, NRXN2, SLC25A20, TMBIM4, SLC36A1, PCDH10, CASP14, GPATCH8, NSMF, ELFN2, ACHE, BMAL2, NDFIP2, STAG1, DSG3, TP63, GCH1, TBX10, CD248, LAMA1, SHISA7, GSTM4, RASIP1,
SKIC2, KCNC4, SIK1, FZD9, KALRN, HPSE2, NIPAL2, TBC1D10C, SRSF12, TMEM150B, VEGFB, ZNF688, SIX1, UMODL1, KIAA1328, LBP, PCDHB13, NUDT13, STOML1, B4GALT3, SETX, HMGXB4, UBE2E3, RFX8, TMT1B,
ERMN, CRB1, DAGLA, PCGF5, MTUS1, SLC22A2, ALG10B, RAD23A, AGTR2, MATK, PXYLP1, PDE12, POU3F3, FGFBP3, FBXW9, TRIR, DNAAF9, BPGM, SLC35A3, OR5B17, ENDOG, PTGDS, HEATR6, PTGER3, KCNE3,
LY6G5B, TMTC2, ZBTB5, MAP3K19, MRPL40, CHST12, FBXO43, NAF1, LRRIQ4, TGM4, PRRG1, IDUA, LDOC1, GRIN2B, PC, APOA4, OSBPL8, ITGB1, NUDT12, SIRT5, PPP1R1A, TRMT1, ELMOD3, ZXDC, CDC50A,
BHLHE23, POMGNT1, FES, PJVK, LRP2, KRT6C, QTMAN, DHX29, EDIL3, PCNX3, SCAND1, CMIP, TMEM181, MARK4, METRN, HERC5, GPR137C, PHF24, KAT7, TRAF5, BORCS5, MAST3, INHBB, DORIP1, GRK2,
DLX3, TLCD4, NECAP1, DAPK1, ACACA, UPP2, NSMAF, GRIN1, LARP4, ACTC1, HOXC9, LIME1, CYB5B, TGFBR1, ARMC10, GRID1, IGSF3, ABCD4, APOBEC1, TSPAN2, MYO1F, TYW3, AP1G2, CALCB, PAGE2,
TMEM259, MRPS30, MAPK10, ARHGEF5
